Organism: Mus musculus
Source: Alliance of Genome Resources curated wild-type expression (part 7 of 7)
Aspect: anatomical structure

Genes expressed here, continued:
- Zic2: (TS22, immunohistochemistry) PMID:12799086
- Chd8: (TS28, western) PMID:27602517; (TS28, RT-PCR) PMID:27602517
- Aco1: (TS22, RNA in situ) PMID:14681479
- Gcnt1: (TS22, RNA in situ) PMID:14681479
- Ppp1r11: (TS28, RNA in situ) PMID:16602821
- Rnf187: (TS27, RNA in situ) PMID:15618518
- Celf1: (TS27, RNA in situ) PMID:16033648
- Acsl6: (TS22, RNA in situ) PMID:14681479
- Fosb (Fos B proto-oncogene, AP-1 transcription factor subunit): (TS27, RNA in situ) PMID:15618518
- Crygb: (TS28, RNA in situ) PMID:16602821
- Pou4f1: (TS28, RNase protection) PMID:7904822; (TS21, immunohistochemistry) PMID:15253936
- Cmas: (TS22, RNA in situ) PMID:14681479
- Eif1b: (TS28, knock-in reporter) PMID:24194600
- Lipg: (TS22, RNA in situ) PMID:14681479
- Tesk2: (TS22, RNA in situ) PMID:14681479
- Zfp207: (TS21, RNA in situ) PMID:15618518; (TS28, RNA in situ) PMID:16602821
- Akna (AT-hook transcription factor): (TS28, RNA in situ) PMID:16602821; (TS22, RNA in situ) PMID:14681479
- Gstm5: (TS22, RNA in situ) PMID:14681479
- Atf7: (TS28, RNA in situ) PMID:16602821
- Gja1: (TS22, RNA in situ) PMID:14681479
- Mef2d: (TS28, northern) PMID:9013788
- Negr1: (TS22, RNA in situ) PMID:14681479; (TS27, RNA in situ) PMID:34599206; 2 more
- Tspan14: (TS28, RNA in situ) PMID:16602821
- Efnb2: (TS28, RNA in situ) PMID:16602821
- Rnf180: (TS25, RNA in situ) PMID:18363970
- Becn1: (TS28, RNA in situ) PMID:16602821
- Uqcrh (ubiquinol-cytochrome c reductase hinge protein): (TS22, RNA in situ) PMID:14681479
- Apoe: (TS28, RNA in situ) PMID:16602821
- Ybx1: (TS21, RNA in situ) PMID:17082189
- Tcf3: (TS21, RNA in situ) PMID:15618518
- Hdac10: (TS28, RNA in situ) PMID:16602821; (TS28, knock-in reporter) PMID:24194600
- Calm2: (TS22, RNA in situ) PMID:14681479
- Prkca (protein kinase C, alpha): (TS22, RNA in situ) PMID:14681479
- B3gnt2: (TS22, RNA in situ) PMID:14681479
- Grik5: (TS28, knock-in reporter)
- Mycl: (TS21, RNA in situ) PMID:15618518; (TS27, RNA in situ) PMID:15618518; 1 more
- Pou2f2: (TS21, RNA in situ) PMID:15618518
- Larp7: (TS27, RNA in situ) PMID:16033648
- Cmtr2: (TS28, knock-in reporter) PMID:24194600
- Gas5: (TS22, RNA in situ) PMID:14681479
- Rbmxl1: (TS27, RNA in situ) PMID:16033648
- Msx1: (TS21, RNA in situ) PMID:15618518; (TS28, RNA in situ) PMID:16602821
- Mgst3: (TS22, RNA in situ) PMID:14681479
- Nhlh2: (TS27, RNA in situ) PMID:15618518; (TS21, RNA in situ) PMID:15618518
- Tmem150c: (TS23, RNA in situ) PMID:21267068
- Dpysl3: (TS22, RNA in situ) PMID:14681479
- Il6st: (TS28, knock-in reporter) PMID:24194600
- Aptx: (TS28, knock-in reporter) PMID:24194600
- Ppfia4: (TS28, RNA in situ) PMID:16602821; (TS28, western) PMID:21618221; 1 more
- Ckm: (TS22, RNA in situ) PMID:14681479
- Cwc27: (TS28, knock-in reporter) PMID:24194600
- Cdh10 (cadherin 10): (TS28, RNA in situ) PMID:21862448; (TS26, RNA in situ) PMID:28558017; 1 more
- Acsf2: (TS28, knock-in reporter) PMID:24194600
- Sf3b3: (TS27, RNA in situ) PMID:16033648
- Dtx4: (TS28, RNA in situ) PMID:16602821
- Plk2: (TS22, RNA in situ) PMID:14681479
- Dapk1: (TS28, RNA in situ) PMID:16602821
- Ddx5: (TS22, RNA in situ) PMID:14681479
- Trim44: (TS28, RNA in situ) PMID:16602821
- Wiz: (TS28, RNA in situ) PMID:16602821
- Senp2: (TS28, RNA in situ) PMID:16602821
- Zfp462: (TS22, RNA in situ) PMID:17207666; (TS26, RNA in situ) PMID:17207666; 1 more
- Camk2n1os: (TS28, RT-PCR) PMID:20693275
- Rbmy: (TS27, RNA in situ) PMID:16033648
- Fabp4 (fatty acid binding protein 4, adipocyte): (TS28, RNA in situ) PMID:16602821
- Sema4b: (TS28, RNA in situ) PMID:16602821
- Aldh6a1 (aldehyde dehydrogenase family 6, subfamily A1): (TS28, RNA in situ) PMID:16602821
- P3h4: (TS22, RNA in situ) PMID:14681479
- Cnr1: (TS28, RNA in situ) PMID:16602821; (TS22, RNA in situ) PMID:14681479
- Gata6: (TS28, RNA in situ) PMID:16602821
- Rrm2: (TS22, RNA in situ) PMID:14681479
- Slc45a4: (TS28, RNA in situ) PMID:16602821
- Kif1b: (TS28, RNA in situ) PMID:16602821; (TS28, knock-in reporter) PMID:24194600
- Tle3: (TS22, RNA in situ) PMID:14681479
- Foxd2: (TS21, RNA in situ) PMID:15618518
- Rtn4rl1: (TS26, RNA in situ) PMID:28558017; (TS28, RNA in situ) PMID:14664809
- Eef1akmt2: (TS28, knock-in reporter) PMID:24194600
- Adora2a (adenosine A2a receptor): (TS28, RNA in situ) PMID:16602821
- Pank3: (TS22, RNA in situ) PMID:14681479
- Tyr: (TS28, RNA in situ) PMID:16602821
- Prkaca: (TS22, RNA in situ) PMID:14681479
- Tomm70a (translocase of outer mitochondrial membrane 70A): (TS22, RNA in situ) PMID:14681479
- Cln3: (TS22, RNA in situ) PMID:27453211; (TS28, RNA in situ) PMID:16602821; 1 more
- Cxcr5: (TS28, RNA in situ) PMID:16602821
- Agl: (TS22, RNA in situ) PMID:14681479
- Ahi1: (TS27, immunohistochemistry) PMID:18785627; (TS28, immunohistochemistry) PMID:18785627; 2 more
- Ehhadh: (TS22, RNA in situ) PMID:14681479; (TS28, RNA in situ) PMID:16602821
- Acly: (TS28, knock-in reporter) PMID:14662765; (TS22, RNA in situ) PMID:14681479
- Gmps: (TS22, RNA in situ) PMID:14681479
- Slc17a5: (TS21, immunohistochemistry) PMID:16023578; (TS28, immunohistochemistry) PMID:16023578
- Elf4: (TS22, RNA in situ) PMID:14681479
- Slc4a8: (TS22, RNA in situ) PMID:14681479; (TS23, RNA in situ) PMID:21267068
- Akap8: (TS28, RNA in situ) PMID:16602821; (TS22, RNA in situ) PMID:14681479
- Bcan: (TS22, RNA in situ) PMID:14681479; (TS22, RNA in situ) PMID:17953485
- Thra: (TS22, RNA in situ) PMID:14681479; (TS27, RNA in situ) PMID:15618518; 2 more
- Wnt5a: (TS23, RNA in situ) PMID:21267068; (TS22, RNA in situ) PMID:14681479
- Pbx2 (pre B cell leukemia homeobox 2): (TS21, RNA in situ) PMID:15618518
- Gnao1: (TS22, RNA in situ) PMID:14681479
- Zfp57: (TS27, RNA in situ) PMID:15618518
- Spata2: (TS28, RNA in situ) PMID:16602821
- Atg4d: (TS28, RNA in situ) PMID:16602821
- Sp7: (TS27, RNA in situ) PMID:15618518
- Slc39a3: (TS23, RNA in situ) PMID:21267068; (TS22, RNA in situ) PMID:14681479
- Kifc2: (TS28, western) PMID:9115736; (TS22, RNA in situ) PMID:14681479
- Pfkfb4: (TS22, RNA in situ) PMID:14681479; (TS28, RNA in situ) PMID:16602821
- Ppp1r1b: (TS28, RNA in situ) PMID:16602821
- Six5: (TS21, RNA in situ) PMID:15618518; (TS22, RNA in situ) PMID:14681479
- Itm2b: (TS28, RNA in situ) PMID:16602821
- Ids: (TS22, RNA in situ) PMID:20503373; (TS20, RNA in situ) PMID:20503373
- 1700088E04Rik: (TS28, knock-in reporter) PMID:24194600
- Dvl2: (TS28, RNA in situ) PMID:16602821; (TS25, RNA in situ) PMID:16487141; 1 more
- Tfap2b: (TS21, RNA in situ) PMID:15618518; (TS27, RNA in situ) PMID:15618518
- Crym: (TS28, knock-in reporter) PMID:24194600
- Vangl2: (TS25, RNA in situ) PMID:16487141
- Adcyap1 (adenylate cyclase activating polypeptide 1): (TS28, RNA in situ) PMID:16602821; (TS28, knock-in reporter) PMID:25071457
- Cntnap4: (TS26, RNA in situ) PMID:28558017
- Arc: (TS28, RNA in situ) PMID:16602821
- Whamm (WAS protein homolog associated with actin, golgi membranes and microtubules): (TS28, knock-in reporter) PMID:24194600
- Adarb2 (adenosine deaminase, RNA-specific, B2): (TS22, RNA in situ) PMID:14681479; (TS27, RNA in situ) PMID:16033648
- Slitrk5: (TS25, RNA in situ) PMID:14550773
- Znrd2: (TS28, RNA in situ) PMID:10512749
- Aldoa: (TS22, RNA in situ) PMID:14681479
- Psmc3: (TS22, RNA in situ) PMID:14681479
- Dnajc30: (TS28, knock-in reporter) PMID:24194600
- Nckap5l: (TS28, RNA in situ) PMID:16602821
- Parvb: (TS22, RNA in situ) PMID:14681479
- Eva1c: (TS22, RNA in situ) PMID:14681479
- E2f1: (TS21, RNA in situ) PMID:15618518
- Pou3f2: (TS21, RNA in situ) PMID:15618518; (TS27, RNA in situ) PMID:15618518
- Gpr158: (TS28, RNA in situ) PMID:16602821
- Chd4: (TS21, RNA in situ) PMID:15618518
- Sos1: (TS28, RNA in situ) PMID:16602821
- Inka2: (TS24, RNA in situ) PMID:26292052
- Mef2c: (TS28, RNA in situ) PMID:16602821; (TS25, immunohistochemistry) PMID:9188042; 4 more
- Med15: (TS28, RT-PCR) PMID:14614146
- Ift88: (TS28, knock-in reporter) PMID:24194600
- Ubr4: (TS22, RNA in situ) PMID:14681479
- Avpr2: (TS28, RNA in situ) PMID:16602821
- Ncald: (TS28, knock-in reporter) PMID:24194600
- Dnajc7: (TS28, knock-in reporter) PMID:24194600
- Nuak1: (TS20, knock-in reporter) PMID:16715502
- Pisd: (TS22, RNA in situ) PMID:14681479; (TS28, RNA in situ) PMID:16602821
- Ddx19a: (TS27, RNA in situ) PMID:16033648
- Hrk: (TS28, RNA in situ) PMID:9555074
- Zfand5: (TS22, RNA in situ) PMID:14681479
- Zbtb16: (TS22, RNA in situ) PMID:14681479; (TS20, RNA in situ) PMID:7623123; 2 more
- Onecut3: (TS22, RNA in situ) PMID:14681479
- Glud1: (TS28, RNA in situ) PMID:16602821; (TS22, RNA in situ) PMID:14681479
- Hnrnpd: (TS28, RNA in situ) PMID:16602821
- Neurog2: (TS28, RNA in situ) PMID:16602821; (TS23, RNA in situ) PMID:8948587; 13 more
- Acadsb: (TS22, RNA in situ) PMID:14681479
- Lix1: (TS23, RNA in situ) PMID:12638132; (TS22, RNA in situ) PMID:14681479
- Map3k2: (TS22, RNA in situ) PMID:14681479; (TS28, RNA in situ) PMID:16602821
- Tmem222: (TS28, knock-in reporter) PMID:24194600
- Atp2b3: (TS22, RNA in situ) PMID:14681479
- Pou6f1: (TS21, RNA in situ) PMID:15618518; (TS28, RNA in situ) PMID:16602821
- Srcin1: (TS28, knock-in reporter) PMID:24194600
- Plcb1: (TS22, RNA in situ) PMID:14681479
- Kcnh2: (TS28, RNA in situ) PMID:14643686
- Eif4a1: (TS27, RNA in situ) PMID:16033648
- Map3k14: (TS22, RNA in situ) PMID:14681479
- Stx3: (TS28, RNA in situ) PMID:16602821; (TS28, knock-in reporter) PMID:24194600
- Clca3b: (TS28, RT-PCR) PMID:19210762
- Meg3: (TS24, RNA in situ) PMID:16356785; (TS27, RNA in situ) PMID:16356785; 1 more
- Medag: (TS28, RNA in situ) PMID:16602821
- Dab1 (disabled 1): (TS28, RNA in situ) PMID:16602821; (TS22, RNA in situ) PMID:14681479
- Tacc3: (TS21, RNA in situ) PMID:15618518
- Pcca: (TS22, RNA in situ) PMID:14681479
- Ago4: (TS27, RNA in situ) PMID:16033648
- Th: (TS21, immunohistochemistry) PMID:21435555; (TS22, RNA in situ) PMID:14681479; 1 more
- Tlr2: (TS28, RNA in situ) PMID:16602821
- Htr1b: (TS28, knock-in reporter) PMID:24194600; (TS28, RNA in situ) PMID:16602821
- Trio: (TS22, RNA in situ) PMID:30177526; (TS27, RNA in situ) PMID:30177526; 1 more
- Acvr1c (activin A receptor, type IC): (TS28, RNA in situ) PMID:16602821
- Abcd2: (TS22, RNA in situ) PMID:14681479
- Slc40a1: (TS28, knock-in reporter)
- Grhl1: (TS28, RNA in situ) PMID:16602821
- Mrpl58: (TS28, knock-in reporter) PMID:24194600; (TS28, RNA in situ) PMID:16602821
- Cbfb: (TS22, RNA in situ) PMID:14681479
- Hsd3b6: (TS22, RNA in situ) PMID:14681479
- Acot2: (TS22, RNA in situ) PMID:14681479
- Slc1a1: (TS28, RNA in situ) PMID:16602821; (TS28, knock-in reporter) PMID:24194600
- Lhx1: (TS22, RNA in situ) PMID:14681479; (TS22, RNA in situ) PMID:17953485; 9 more
- Adad2: (TS27, RNA in situ) PMID:16033648
- Snrnp35: (TS27, RNA in situ) PMID:16033648
- Ulk1: (TS28, RNA in situ) PMID:16602821
- Enpp2: (TS22, RNA in situ) PMID:14681479; (TS28, RNA in situ) PMID:16602821
- F2rl1: (TS28, knock-in reporter) PMID:24194600; (TS28, RNA in situ) PMID:16602821
- Hmgcs2: (TS22, RNA in situ) PMID:14681479
- Shox2: (TS27, RNA in situ) PMID:15618518; (TS21, RNA in situ) PMID:15618518
- Bcr: (TS28, RT-PCR) PMID:14614146
- Ssb: (TS27, RNA in situ) PMID:16033648
- Mobp: (TS28, RNA in situ) PMID:16602821
- Acss1: (TS22, RNA in situ) PMID:14681479
- Nova1: (TS28, RT-PCR) PMID:22258141; (TS27, RNA in situ) PMID:16033648; 1 more
- Calu: (TS28, RNA in situ) PMID:16602821; (TS28, RNA in situ) PMID:22178608
- Babam2: (TS28, RNA in situ) PMID:16602821
- Bhlhe40: (TS28, knock-in reporter) PMID:24194600; (TS21, RNA in situ) PMID:15618518
- Adnp: (TS28, RNA in situ) PMID:16602821
- Fhl1: (TS22, RNA in situ) PMID:14681479
- Gls2: (TS22, RNA in situ) PMID:14681479
- Hnrnph3: (TS28, RNA in situ) PMID:16602821
- Adgrb2: (TS28, knock-in reporter) PMID:24194600; (TS28, knock-in reporter)
- Zfp862-ps: (TS27, RNA in situ) PMID:15618518
- Rnpep: (TS27, RNA in situ) PMID:16033648
- Opalin: (TS28, immunohistochemistry) PMID:18490449
- Wdr46: (TS28, RNA in situ) PMID:16602821
- Entpd4: (TS28, RNA in situ) PMID:16602821
- Rn7sk (RNA, 7SK, nuclear): (TS22, RNA in situ) PMID:29091296; (TS27, RNA in situ) PMID:16033648
- Plcb4: (TS22, RNA in situ) PMID:14681479
- Lypd6: (TS28, RNA in situ) PMID:16602821
- Rdh5: (TS22, RNA in situ) PMID:14681479
- Mmp15 (matrix metallopeptidase 15): (TS22, RNA in situ) PMID:14681479
- Smad5: (TS22, RNA in situ) PMID:14681479
- Rtn4ip1: (TS28, knock-in reporter) PMID:24194600
- Cdkn2a: (TS28, RNA in situ) PMID:16602821
- Ptprd: (TS28, immunohistochemistry) PMID:27026654; (TS21, RNA in situ) PMID:10101124; 1 more
- Cst3: (TS28, RNA in situ) PMID:16602821
- Cxcl15: (TS28, RNA in situ) PMID:16602821
- Fzd4: (TS20, RNA in situ) PMID:17582687
- Klf12: (TS21, RNA in situ) PMID:15618518
- Atf6b: (TS22, RNA in situ) PMID:14681479
- Naa25: (TS26, immunohistochemistry) PMID:22101279
- Ajap1: (TS28, knock-in reporter) PMID:24194600
- Lin28b: (TS28, knock-in reporter) PMID:24194600
- Maob: (TS28, RNA in situ) PMID:16602821
- Npas2: (TS28, RNA in situ) PMID:9012850
- Insm2: (TS28, RNA in situ) PMID:16602821
- Snx5 (sorting nexin 5): (TS28, RNA in situ) PMID:16602821
- Mcrs1: (TS28, knock-in reporter) PMID:24194600
- Zeb2: (TS22, RNA in situ) PMID:16957952; (TS22, RNA in situ) PMID:14681479
- Nrep: (TS28, RNA in situ) PMID:16602821
- Cdc40: (TS27, RNA in situ) PMID:16033648
- Mcm5: (TS22, RNA in situ) PMID:14681479
- Ackr4: (TS28, RNA in situ) PMID:16602821
- Ttyh1: (TS22, RNA in situ) PMID:14681479; (TS22, RNA in situ) PMID:17953485
- Dgkb: (TS28, RNA in situ) PMID:16602821
- Sirt7 (sirtuin 7): (TS28, RNA in situ) PMID:16602821
- Acad8: (TS22, RNA in situ) PMID:14681479
- Magi3: (TS28, immunohistochemistry) PMID:15652357
- Ifngr2: (TS22, RNA in situ) PMID:14681479
- Mrpl22: (TS28, knock-in reporter) PMID:24194600
- Fbxo30: (TS28, knock-in reporter) PMID:24194600
- Erh: (TS22, RNA in situ) PMID:14681479
- Fgfr3: (TS28, RNA in situ) PMID:16602821; (TS22, RNA in situ) PMID:14681479
- Zic5: (TS20, RNA in situ) PMID:15736266; (TS27, RNA in situ) PMID:15618518; 1 more
- Ndufv1: (TS28, knock-in reporter) PMID:24194600
- Notch2 (notch 2): (TS28, RNA in situ) PMID:16602821
- Usp27x: (TS28, RNA in situ) PMID:16602821
- Slc23a2: (TS28, RNA in situ) PMID:16602821
- Dlg4: (TS28, RNA in situ) PMID:16602821; (TS28, western) PMID:34799629
- Atoh8: (TS21, RNA in situ) PMID:15618518
- Pnck: (TS22, RNA in situ) PMID:14681479; (TS22, RNA in situ) PMID:17953485; 2 more
- Rtn4r: (TS28, RT-PCR) PMID:14614146; (TS28, RNA in situ) PMID:14664809
- Nkx1-2: (TS27, RNA in situ) PMID:15618518; (TS21, RNA in situ) PMID:15618518
- Six3os1: (TS22, RNA in situ) PMID:17084678; (TS26, RNA in situ) PMID:17084678
- Cisd2 (CDGSH iron sulfur domain 2): (TS28, RNA in situ) PMID:16602821
- Tenm2: (TS22, RNA in situ) PMID:17953485; (TS22, RNA in situ) PMID:14681479; 4 more
- Irx1: (TS22, RNA in situ) PMID:14681479; (TS27, RNA in situ) PMID:15618518; 3 more
- Sostdc1: (TS28, RNA in situ) PMID:16602821
- Timp2: (TS28, RT-PCR) PMID:16985004
- Foxm1: (TS22, RNA in situ) PMID:14681479; (TS21, RNA in situ) PMID:15618518; 1 more
- Bmp7 (bone morphogenetic protein 7): (TS28, RNA in situ) PMID:16602821
- Pde6d: (TS22, RNA in situ) PMID:14681479
- Patz1: (TS21, RNA in situ) PMID:15618518
- Mir9-2hg: (TS22, RNA in situ) PMID:14681479
- Cdh6: (TS22, RNA in situ) PMID:14681479; (TS28, RNA in situ) PMID:16602821; 1 more
- Tcf4: (TS23, RNA in situ) PMID:21267068; (TS27, RNA in situ) PMID:15618518; 2 more
- Snrnp200: (TS27, RNA in situ) PMID:16033648
- Daam1: (TS23, RNA in situ) PMID:21267068
- C1ql4: (TS28, RT-PCR) PMID:20525073
- Dtymk: (TS22, RNA in situ) PMID:14681479
- Erbb3: (TS26, RNA in situ) PMID:9342050
- Zfp521: (TS28, RNA in situ) PMID:16602821; (TS27, RNA in situ) PMID:15618518; 1 more
- Runx1: (TS21, RNA in situ) PMID:15618518
- Irak4: (TS28, RNA in situ) PMID:16602821
- Txnrd2: (TS28, RT-PCR) PMID:14614146
- Lars1: (TS22, RNA in situ) PMID:14681479
- Nkx2-9: (TS22, RNA in situ) PMID:9545546; (TS21, RNA in situ) PMID:15618518
- Mrpl15: (TS28, RNA in situ) PMID:16602821
- Pds5b: (TS22, RNA in situ) PMID:14681479
- Foxo1: (TS24, RNA in situ) PMID:16326148; (TS28, RNA in situ) PMID:16602821; 2 more
- Rheb: (TS28, RNA in situ) PMID:16602821
- Dbr1: (TS28, knock-in reporter) PMID:24194600
- Bcl11a: (TS28, knock-in reporter) PMID:27453576; (TS21, RNA in situ) PMID:15618518
- Abcb7: (TS28, RNA in situ) PMID:16602821
- Cd47 (CD47 antigen (Rh-related antigen, integrin-associated signal transducer)): (TS26, RNA in situ) PMID:28558017; (TS28, RNA in situ) PMID:25288019; 3 more
- Cep164: (TS28, knock-in reporter) PMID:31990917
- Insig2: (TS28, RNA in situ) PMID:16602821
- Adra2b: (TS28, RNA in situ) PMID:16602821
- Ptcd3: (TS28, knock-in reporter) PMID:24194600
- Cr1l (complement C3b/C4b receptor 1 like): (TS28, knock-in reporter) PMID:24194600
- Lpar1: (TS28, knock-in reporter) PMID:24194600; (TS28, RNA in situ) PMID:16602821; 1 more
- Wnk1: (TS22, RNA in situ) PMID:14681479; (TS28, RNA in situ) PMID:16602821
- Nucleolin: (TS27, RNA in situ) PMID:16033648
- Mid2: (TS22, RNA in situ) PMID:14681479
- Cpt2: (TS22, RNA in situ) PMID:14681479; (TS28, RNA in situ) PMID:16602821
- Epcam: (TS22, RNA in situ) PMID:14681479; (TS28, RNA in situ) PMID:16602821
- Pard6a: (TS28, knock-in reporter) PMID:24194600
- Caprin1: (TS28, RNA in situ) PMID:16602821
- Cox6b1 (cytochrome c oxidase, subunit 6B1): (TS22, RNA in situ) PMID:14681479
- Zcchc13: (TS27, RNA in situ) PMID:16033648
- Gpr151 (G protein-coupled receptor 151): (TS23, RNA in situ) PMID:21267068; (TS22, RNA in situ) PMID:15111018; 1 more
- Dazap1: (TS22, RNA in situ) PMID:14681479; (TS27, RNA in situ) PMID:16033648
- Ahctf1: (TS28, RNA in situ) PMID:16602821
- Gli3: (TS21, RNA in situ) PMID:1289066; (TS28, RNA in situ) PMID:16602821; 1 more
- Zmat2: (TS21, RNA in situ) PMID:15618518
- Cnot6: (TS22, RNA in situ) PMID:14681479
- Hspb7: (TS22, RNA in situ) PMID:14681479
- Prickle2: (TS25, RNA in situ) PMID:16487141
- Trmt2a: (TS27, RNA in situ) PMID:16033648; (TS28, RT-PCR) PMID:14614146
- Por: (TS22, RNA in situ) PMID:14681479
- Kif5b: (TS22, RNA in situ) PMID:14681479
- Chrna6: (TS28, RNA in situ) PMID:16602821
- Piwil2: (TS27, RNA in situ) PMID:16033648
- Dgcr8: (TS28, RNA in situ) PMID:16602821; (TS28, RT-PCR) PMID:14614146
- Hbb-bs: (TS28, RNA in situ) PMID:16602821
- Trim62: (TS21, RNA in situ) PMID:15618518
- Gata2: (TS27, RNA in situ) PMID:15618518; (TS22, RNA in situ) PMID:14681479; 2 more
- Fes: (TS28, RNA in situ) PMID:16602821
- Psen2: (TS28, RNA in situ) PMID:16602821
- Vsnl1: (TS28, RNA in situ) PMID:16602821
- Adam5: (TS27, RNA in situ) PMID:16033648
- Nrn1l: (TS28, RT-PCR) PMID:18265009
- Septin3: (TS28, RNA in situ) PMID:16602821
- Hoxb7: (TS27, RNA in situ) PMID:15618518
- H2-M3: (TS28, RT-PCR) PMID:18416856
- Atp6v1e1: (TS22, RNA in situ) PMID:14681479
- Cntn5: (TS28, RNA in situ) PMID:28346043; (TS28, immunohistochemistry) PMID:28346043
- Psat1: (TS22, RNA in situ) PMID:14681479
- Lrfn5 (leucine rich repeat and fibronectin type III domain containing 5): (TS28, RNA in situ) PMID:16602821
- Man2b2: (TS22, RNA in situ) PMID:14681479
- Eif3c: (TS28, RNA in situ) PMID:16602821
- Asb4 (ankyrin repeat and SOCS box-containing 4): (TS22, RNA in situ) PMID:14681479
- Cyp19a1: (TS28, RNA in situ) PMID:16602821
- Nras: (TS28, RNA in situ) PMID:16602821
- Trib3: (TS28, RNA in situ) PMID:16602821
- Foxn3 (forkhead box N3): (TS21, RNA in situ) PMID:15618518
- Ssrp1: (TS21, RNA in situ) PMID:15618518
- Slc22a4: (TS23, RNA in situ) PMID:21267068
- Bcas2: (TS28, RNA in situ) PMID:16602821
- Cnn2: (TS28, RNA in situ) PMID:16602821
- Lrrc14: (TS26, RNA in situ) PMID:19720120; (TS28, RNA in situ) PMID:19720120
- Myt1l: (TS21, RNA in situ) PMID:15618518; (TS21, RNA in situ) PMID:24214099; 4 more
- Syt6: (TS22, RNA in situ) PMID:17953485; (TS22, RNA in situ) PMID:14681479
- Prkcz: (TS22, RNA in situ) PMID:14681479; (TS28, RNA in situ) PMID:16602821
- Slc25a27: (TS23, RNA in situ) PMID:21267068
- Sema6a: (TS26, RNA in situ) PMID:28558017; (TS23, RNA in situ) PMID:12421703
- Hdac1: (TS28, RNA in situ) PMID:16602821
- Mecom: (TS22, RNA in situ) PMID:14681479
- Atp1a3: (TS22, RNA in situ) PMID:14681479
- Slc38a1: (TS23, RNA in situ) PMID:21267068
- Ca1: (TS22, RNA in situ) PMID:14681479
- Nfix (nuclear factor I/X): (TS27, RNA in situ) PMID:15618518; (TS21, RNA in situ) PMID:15618518; 1 more
- Numbl (numb-like): (TS28, RNA in situ) PMID:16602821
- Cdh2: (TS22, RNA in situ) PMID:14681479; (TS26, RNA in situ) PMID:28558017
- Plpp1: (TS22, RNA in situ) PMID:14681479
- Gabra4: (TS28, knock-in reporter)
- Dhrs3: (TS28, RNA in situ) PMID:16602821
- Tspan5: (TS22, RNA in situ) PMID:11472858; (TS24, RNA in situ) PMID:11472858
- Ciita: (TS28, RNA in situ) PMID:16602821
- Prkab1: (TS28, knock-in reporter) PMID:24194600
- Ppm1g: (TS28, knock-in reporter)
- Tbr1: (TS22, RNA in situ) PMID:14681479; (TS22, immunohistochemistry) PMID:19948250; 1 more
- Mlx: (TS28, knock-in reporter) PMID:24194600
- Chrm1: (TS28, RNA in situ) PMID:16602821
- Marcksl1 (MARCKS-like 1): (TS22, RNA in situ) PMID:14681479; (TS28, RNA in situ) PMID:16602821
- Epha6: (TS28, RNA in situ) PMID:16602821; (TS26, RNA in situ) PMID:28558017
- Rfx1: (TS21, RNA in situ) PMID:15618518; (TS27, RNA in situ) PMID:15618518
- Padi2: (TS28, western) PMID:19830834
- Degs1: (TS22, RNA in situ) PMID:14681479
- Tyw1: (TS28, knock-in reporter) PMID:24194600
- Pofut3: (TS28, RNA in situ) PMID:16602821
- Naa20: (TS26, immunohistochemistry) PMID:22101279
- Zfp60: (TS21, RNA in situ) PMID:15618518; (TS28, knock-in reporter) PMID:24194600
- Pip5k1c (phosphatidylinositol-4-phosphate 5-kinase, type 1 gamma): (TS28, RNA in situ) PMID:15018809; (TS28, knock-in reporter) PMID:24194600; 1 more
- Sh3gl3: (TS28, RNA in situ) PMID:10816441
- Ptpro: (TS28, knock-in reporter)
- Rbm28: (TS27, RNA in situ) PMID:16033648
- Fastkd5: (TS28, knock-in reporter) PMID:24194600
- Smim11: (TS22, RNA in situ) PMID:14681479
- Nfu1: (TS28, RNA in situ) PMID:12915448
- Homer1: (TS22, RNA in situ) PMID:32070057; (TS22, RNA in situ) PMID:14681479; 2 more
- Gabrb2: (TS28, RNA in situ) PMID:16602821; (TS22, RNA in situ) PMID:14681479; 1 more
- Lmo3: (TS26, RNA in situ) PMID:1507224
- Mapk9: (TS23, RNA in situ) PMID:21267068
- Tspyl2: (TS28, RNA in situ) PMID:16602821; (TS28, western) PMID:21576927; 1 more
- Ncs1: (TS28, western) PMID:9030700
- Sorcs3: (TS22, RNA in situ) PMID:24715575; (TS24, RNA in situ) PMID:24715575; 3 more
- Prkra: (TS27, RNA in situ) PMID:16033648
- Med11: (TS28, knock-in reporter) PMID:24194600
- Nsg1: (TS28, RNA in situ) PMID:16602821
- Chd5: (TS26, immunohistochemistry) PMID:24120991
- Gpr37: (TS28, knock-in reporter); (TS28, RNA in situ) PMID:16602821
- Ndufs1: (TS22, RNA in situ) PMID:14681479
- Tbk1: (TS22, RNA in situ) PMID:14681479
- Gba1: (TS28, RNA in situ) PMID:11749048
- Serpinf1: (TS28, RNA in situ) PMID:16602821
- Got2: (TS22, RNA in situ) PMID:14681479
- Ube4b: (TS22, RNA in situ) PMID:14681479
- Tpgs2: (TS28, knock-in reporter) PMID:24194600
- Prdm16 (PR domain containing 16): (TS21, RNA in situ) PMID:15618518
- Nme7: (TS22, RNA in situ) PMID:14681479
- Ptcd2: (TS27, RNA in situ) PMID:16033648
- Lasp1: (TS21, RNA in situ) PMID:15618518; (TS27, RNA in situ) PMID:15618518
- Fuca1: (TS22, RNA in situ) PMID:14681479
- Brap (BRCA1 associated protein): (TS28, RNA in situ) PMID:16602821
- Pola2: (TS22, RNA in situ) PMID:14681479
- Nsf: (TS28, knock-in reporter) PMID:24194600; (TS28, RNA in situ) PMID:16602821
- Cacna2d2 (calcium channel, voltage-dependent, alpha 2/delta subunit 2): (TS21, RNA in situ) PMID:15331424; (TS28, RNA in situ) PMID:16602821
- Snap25: (TS28, RNA in situ) PMID:16602821
- Rnps1: (TS27, RNA in situ) PMID:16033648
- Nsfl1c: (TS28, RNA in situ) PMID:16602821
- Plekhg1: (TS28, RT-PCR) PMID:30578296
- Sstr1: (TS28, knock-in reporter); (TS28, RNA in situ) PMID:16602821
- Gabrr2 (gamma-aminobutyric acid type A receptor subunit rho 2): (TS28, RNA in situ) PMID:16602821
- Zcchc10: (TS27, RNA in situ) PMID:16033648
- Mbd2: (TS28, RNA in situ) PMID:16602821
- Cfdp1: (TS28, RNA in situ) PMID:16602821
- Celsr3 (cadherin, EGF LAG seven-pass G-type receptor 3): (TS25, RNA in situ) PMID:16487141; (TS28, RNA in situ) PMID:16602821
- Mfng: (TS22, RNA in situ) PMID:14681479
- Sfxn1: (TS28, knock-in reporter) PMID:24194600
- Armcx1: (TS28, RNA in situ) PMID:22569362
- Esr1: (TS23, RNA in situ) PMID:9256346; (TS27, RNA in situ) PMID:15618518; 2 more
- Adgrl2: (TS24, RNA in situ) PMID:42105753
- Nedd8: (TS28, RNA in situ) PMID:16602821
- Pabpc5: (TS27, RNA in situ) PMID:16033648
- Dnajb9: (TS22, RNA in situ) PMID:14681479
- Gm4129: (TS28, RNA in situ) PMID:16602821
- Mdh1: (TS22, RNA in situ) PMID:14681479
- Zwint: (TS28, RNA in situ) PMID:16602821
- Hdac5 (histone deacetylase 5): (TS28, RNA in situ) PMID:16602821
- Rims4: (TS28, RNA in situ) PMID:16602821
- Klhdc7a: (TS28, knock-in reporter) PMID:24194600
- Cpd: (TS22, RNA in situ) PMID:14681479
- Taf4: (TS28, RNA in situ) PMID:11570813
- Sema4a: (TS28, RNA in situ) PMID:16602821
- Oprk1: (TS25, RNA in situ) PMID:9502813; (TS26, RNA in situ) PMID:9502813
- Syncrip: (TS25, western) PMID:22357624; (TS28, western) PMID:22357624; 2 more
- Fem1a: (TS28, RNA in situ) PMID:16602821
- Lmo2: (TS22, RNA in situ) PMID:14681479
- Hagh: (TS22, RNA in situ) PMID:14681479
- Hemgn: (TS28, knock-in reporter) PMID:24194600
- Ets1: (TS22, RNA in situ) PMID:14681479
- Galnt16: (TS22, RNA in situ) PMID:14681479
- Pak3: (TS28, northern) PMID:10352232
- Cacng7: (TS28, RNA in situ) PMID:16602821
- B3galt5: (TS28, knock-in reporter)
- Fam234b: (TS28, RNA in situ) PMID:16602821
- Tox: (TS21, RNA in situ) PMID:15618518
- Grid1: (TS28, RNA in situ) PMID:16602821
- Wnt3a: (TS22, RNA in situ) PMID:14681479; (TS22, RNA in situ) PMID:17953485; 3 more
- Stra6: (TS28, RNA in situ) PMID:16602821
- Aass: (TS22, RNA in situ) PMID:14681479
- B3gnt5: (TS25, RNA in situ) PMID:11384981
- Esco2: (TS22, RNA in situ) PMID:14681479
- Mapt: (TS28, western) PMID:25133820; (TS26, western) PMID:25133820; 1 more
- Ddc: (TS22, RNA in situ) PMID:14681479
- Nxn: (TS28, knock-in reporter) PMID:24194600
- Smpd3: (TS22, RNA in situ) PMID:14681479
- Lhx9 (LIM homeobox protein 9): (TS28, RNA in situ) PMID:16602821; (TS20, RNA in situ) PMID:10330499; 12 more
- Flt3l: (TS28, RNA in situ) PMID:16602821
- Myc: (TS28, RNA in situ) PMID:16602821; (TS27, RNA in situ) PMID:15618518
- Aplnr (apelin receptor): (TS28, RNA in situ) PMID:16602821
- Rabac1: (TS28, knock-in reporter) PMID:24194600
- Efna2: (TS28, RNA in situ) PMID:16602821; (TS22, RNA in situ) PMID:14681479; 1 more
- Tmem151b: (TS28, knock-in reporter) PMID:24194600
- Gpr88: (TS22, RNA in situ) PMID:14681479
- Or2y7: (TS28, RNA in situ) PMID:16602821
- Dlst: (TS22, RNA in situ) PMID:14681479
- Slc14a2: (TS23, RNA in situ) PMID:21267068; (TS22, RNA in situ) PMID:14681479
- Plp1: (TS28, RNA in situ) PMID:16602821; (TS22, RNA in situ) PMID:14681479
- Sall4: (TS28, RNA in situ) PMID:16602821
- St8sia1: (TS22, RNA in situ) PMID:14681479
- Evx2: (TS21, RNA in situ) PMID:15618518; (TS28, RNA in situ) PMID:16602821
- Zfp423 (zinc finger protein 423): (TS23, knock-in reporter) PMID:17524391; (TS22, RNA in situ) PMID:17953485; 1 more
- Tenm1: (TS23, RNA in situ) PMID:16919471; (TS23, RNA in situ) PMID:28558017; 4 more
- Glul: (TS22, RNA in situ) PMID:14681479
- Evl: (TS28, RNA in situ) PMID:16602821
- Snrpf (small nuclear ribonucleoprotein polypeptide F): (TS27, RNA in situ) PMID:16033648
- Gad1: (TS22, RNA in situ) PMID:14681479; (TS20, RNA in situ) PMID:31872525; 2 more
- Pitpnm2: (TS28, RNA in situ) PMID:16602821
- Zfp39: (TS21, RNA in situ) PMID:15618518
- Lrpap1: (TS28, RNA in situ) PMID:16602821
- Ptn: (TS28, RNA in situ) PMID:16602821
- Cbln4: (TS23, RNA in situ) PMID:16930405; (TS28, RNA in situ) PMID:16602821; 4 more
- Acot1: (TS22, RNA in situ) PMID:14681479
- Ipp: (TS28, knock-in reporter) PMID:24194600
- Bcl2l2: (TS28, RNA in situ) PMID:16602821
- U2af2: (TS27, RNA in situ) PMID:16033648
- Sin3b: (TS21, RNA in situ) PMID:15618518; (TS28, RNA in situ) PMID:16602821
- Calcb: (TS22, RNA in situ) PMID:14681479
- Bckdhb: (TS22, RNA in situ) PMID:14681479
- Palb2 (partner and localizer of BRCA2): (TS28, knock-in reporter) PMID:24194600
- Chd7: (TS28, RNA in situ) PMID:16602821; (TS20, knock-in reporter) PMID:17334657
- Mars1: (TS22, RNA in situ) PMID:14681479
- Pde5a: (TS22, RNA in situ) PMID:14681479
- Scpep1: (TS28, RNA in situ) PMID:16602821
- Tec: (TS28, RNA in situ) PMID:16602821
- Tal2: (TS21, RNA in situ) PMID:15618518; (TS20, RNA in situ) PMID:28219675
- Timp3: (TS28, knock-in reporter) PMID:24194600
- Sod1: (TS22, RNA in situ) PMID:14681479; (TS28, RNA in situ) PMID:16602821
- Calb2: (TS25, immunohistochemistry) PMID:10479068; (TS26, immunohistochemistry) PMID:10479068; 13 more
- Igdcc4: (TS28, RNA in situ) PMID:10708514
- Zic4: (TS21, RNA in situ) PMID:15618518; (TS27, RNA in situ) PMID:15895369; 2 more
- Agtr1a: (TS28, RNA in situ) PMID:16602821
- Slc20a1: (TS22, RNA in situ) PMID:14681479; (TS23, RNA in situ) PMID:21267068
- Zfp326 (zinc finger protein 326): (TS21, RNA in situ) PMID:15618518
- Sim1: (TS28, RNA in situ) PMID:16602821; (TS21, RNA in situ) PMID:15618518
- 1810015C11Rik: (TS28, RNA in situ) PMID:16602821
- Npr2: (TS22, RNA in situ) PMID:14681479
- H2-T22: (TS28, RT-PCR) PMID:18416856
- Myef2: (TS27, RNA in situ) PMID:16033648

Further genes annotated to more specific terms (166):
4921524J17Rik, 6430548M08Rik, 9530091C08Rik, A830039N20Rik, Adam10, Adamts2, Adgrv1, Alkal2, Amigo2, Apbb2, Arl4a, Asic2, Atp9b, Axin1, Bace1, Bcar3, Bcor, Bhlhb9, Bmper, C230071H18Rik, Cacna1e, Cacna2d3, Cobl, Col22a1, Cotl1,
Crhr1, Cxadr, Cyria, D130079A08Rik, Daam2, Dubr, Dusp4, Entrep2, Epdr1, Erbb2, Erbb4, Fam107a, Fam124b, Fhod3, Fibcd1, Fjx1, Fkbp1a, Fras1, Fst, G2e3, Gas7, Gba2, Gpm6b, Gpr12, Gpr155,
Gpr26, Gpr85, Grb14, Grik2, Grin3a, Gzmk, H2ac25, Hapln4, Herc2, Hspb8, Igsf1, Igsf9b, Il1rap, Inpp4b, Ints5, Irs4, Jph3, Kcna2, Kcnj12, Kctd6, Lbhd2, Lcor, Lhx1os, Lrp4, Ltbp1,
Ltbp3, Ltk, Magel2, Mgat5b, Mir124-2hg, Mir325, Mmd2, Myo16, Nap1l1, Nap1l5, Ncan, Ncoa1, Ncor2, Ndnf, Nell2, Nin, Nkx6-2, Nog, Nol3, Npnt, Nrbp2, Nrip2, Nsmaf, Ntng2, Omg,
Opn4, Oprl1, Osbpl3, Parm1, Pcnt, Pcsk2, Pdzrn4, Pex5l, Pomc, Prkar1a, Prkar2a, Prkcq, Ramp3, Rbpms2, Rdh11, Rem2, Rgs16, Rnf152, Robo3, Sall3, Samd5, Scgn, Sdk1, Sdk2, Serpinb1b,
Sh2d4b, Shcbp1, Snhg11, Sobp, Spata13, Spc25, Spry2, Srf, Ssbp2, Stx12, Stxbp6, Tbx19, Tbx2, Tcf19, Thbs1, Thsd4, Timeless, Tipin, Tlr7, Tmcc3, Tmem151a, Tmsb10, Tnfrsf19, Tom1l1, Trim67,
Trip6, Tsr3, Tuba8, Ube2i, Ulk4, Uqcc1, Uqcrq, Uri1, Usp25, Vav2, Vegfc, Ypel2, Ypel4, Zfp445, Zfta, Zswim6

Structure: thalamus
Identifier: EMAPA:17540
Parent terms: part of diencephalon
Child terms with annotated genes: thalamus mantle layer (298); thalamus marginal layer (3); thalamus ventricular layer (229); interthalamic adhesion (1); dorsal thalamus (273); thalamic nucleus (237); thalamus vascular element (1); thalamus subventricular zone (2)
